Relations of Homo sapiens SUMO1 in curated interaction databases, through Pathway Commons

SUMO1 interacts with ACE2 (BioGRID) [PMID 36057605]; ADARB2 (IntAct/HPRD) [PMID 17000644]; AKAP9 (BioGRID) [PMID 35831314]; ALDH18A1 (IntAct/HPRD) [PMID 17000644]; ALPP (IntAct/HPRD) [PMID 17000644]; AR (IntAct/HPRD) [PMID 12177000, 21242980]; ARC (BioGRID) [PMID 28553222]; ARID3A (IntAct) [PMID 19214191]; ARID5B (IntAct/HPRD) [PMID 17000644]; ARK2N (IntAct/BioGRID) [PMID 16524884, 25416956, 32296183, 35044719]; ARPC1B (BioGRID) [PMID 22863883]; ARPC2 (BioGRID) [PMID 22863883]; ARPC4 (BioGRID) [PMID 22863883]; ARRB2 (BioGRID) [PMID 33649538]; ATF2 (IntAct/BioGRID) [PMID 25416956, 32296183]; ATXN1 (BioGRID) [PMID 21308649]; ATXN3 (BioGRID) [PMID 15952105, 28275011]; ATXN7 (BioGRID) [PMID 19843541]; AXIN1 (IntAct/BioGRID) [PMID 26871637]; B3GALT5 (HPRD) [PMID 17000644]; BCKDK (IntAct/HPRD) [PMID 17000644]; BEND3 (IntAct/HPRD) [PMID 17000644]; BID (BioGRID) [PMID 31536960]; BIRC3 (BioGRID) [PMID 21988832, 30948266]; BLM (BioGRID) [PMID 16524884].
SUMO1 interacts with BRCA1 (IntAct/DIP/BioGRID) [PMID 18025037, 20016594, 26831064]; BRD3 (BioGRID) [PMID 33961781]; BRD4 (BioGRID) [PMID 32416067, 33961781]; BTBD3 (IntAct/BioGRID) [PMID 32296183]; BUB1B (BioGRID) [PMID 22374677]; C11orf65 (IntAct/BioGRID/HPRD) [PMID 16189514]; C9orf78 (BioGRID) [PMID 35241646]; CACTIN (BioGRID) [PMID 33961781]; CANX (BioGRID) [PMID 25586181]; CAPN2 (IntAct) [PMID 23395904]; CARD9 (IntAct/BioGRID) [PMID 25416956]; CASP2 (BioGRID) [PMID 15882978]; CASP8 (BIND/HPRD) [PMID 15782135]; CASP8AP2 (BioGRID) [PMID 23086935]; CBX1 (BioGRID) [PMID 35271311]; CBX4 (BIND/IntAct/BioGRID) [PMID 15592428, 20098713, 33961781]; CCR2 (IntAct/BioGRID) [PMID 28298427]; CDC5L (IntAct/BioGRID) [PMID 20467437]; CDK6 (BioGRID) [PMID 24953629]; CEBPB (IntAct) [PMID 18820298, 20802522]; CENPV (IntAct/HPRD) [PMID 17000644]; CFTR (IntAct) [PMID 36012204]; CHAF1A (BioGRID) [PMID 19919826]; CHD2 (IntAct/HPRD) [PMID 17000644]; CHD3 (BIND/IntAct/DIP/BioGRID/HPRD) [PMID 10961991, 14609633, 21642969].
SUMO1 interacts with CHD8 (IntAct/HPRD) [PMID 17000644]; CREBBP (IntAct/BioGRID) [PMID 23395904, 27129204, 28630323]; CTTN (BioGRID) [PMID 35831314]; CUL3 (BioGRID) [PMID 35563538]; CUL7 (BioGRID) [PMID 24711643]; CWC25 (BioGRID) [PMID 33961781]; CYGB (IntAct) [PMID 28536627]; DAXX (BIND/IntAct/BioGRID/HPRD) [PMID 11112409, 11948183, 12150977, 16475184, 17081986, 20927612 and 8 more]; DDX46 (BioGRID) [PMID 33961781]; DEUP1 (IntAct/BioGRID) [PMID 25416956]; DHX16 (BioGRID) [PMID 33961781]; DHX30 (IntAct/HPRD) [PMID 17000644]; DNM1 (BioGRID) [PMID 15123615]; DNMT3B (BIND/IntAct/BioGRID/HPRD) [PMID 11735126]; DTX2 (IntAct/BioGRID) [PMID 25416956]; DYRK2 (IntAct/BioGRID) [PMID 32707033]; EDARADD (IntAct/BioGRID) [PMID 25416956]; EGLN3 (BioGRID) [PMID 25380826]; EGR1 (IntAct) [PMID 19057511]; EIF2AK2 (BioGRID) [PMID 29070839]; EIF4E (IntAct) [PMID 20224576]; EIF4ENIF1 (BioGRID) [PMID 34133714]; ELK1 (IntAct/DIP) [PMID 17036045, 19684601, 23395904]; EP300 (BioGRID) [PMID 35831314]; EPAS1 (IntAct) [PMID 20661221].
SUMO1 interacts with ERCC6 (BioGRID) [PMID 31722399]; ESR1 (IntAct/BioGRID) [PMID 31527615]; ESR2 (BioGRID) [PMID 29509190]; ESRRA (IntAct) [PMID 18063693]; ESRRG (IntAct) [PMID 18063693]; ETV6 (DIP/BioGRID/HPRD) [PMID 11078523, 26871637]; EWSR1 (BioGRID) [PMID 24999758]; FAF1 (BioGRID) [PMID 30935967]; FAM118B (IntAct/BioGRID) [PMID 25416956]; FAM120C (IntAct/HPRD) [PMID 17000644]; FANCD2 (BioGRID) [PMID 31180492]; FAS (BIND/IntAct/BioGRID/HPRD) [PMID 8906799, 11112409]; FASLG (HPRD) [PMID 8906799]; FBF1 (IntAct/BioGRID) [PMID 25416956]; FHIP2A (IntAct) [PMID 34882091]; FMR1 (IntAct) [PMID 31413325]; FOS (HPRD) [PMID 16055710]; FOXA1 (BioGRID) [PMID 27926873]; FOXM1 (BioGRID) [PMID 24362530]; FSBP (IntAct/BioGRID) [PMID 21516116, 25416956]; GLI2 (IntAct/BioGRID) [PMID 35140242]; GLP1R (BioGRID) [PMID 22234371]; GMCL1 (IntAct/BioGRID) [PMID 25416956]; GOLGA1 (BioGRID) [PMID 34079125]; GTF2F2 (BioGRID) [PMID 33961781].
SUMO1 interacts with H2BC21 (IntAct/HPRD) [PMID 17000644]; H4C1 (BioGRID) [PMID 30804502]; H4C11 (BioGRID) [PMID 30804502]; H4C12 (BioGRID) [PMID 30804502]; H4C13 (BioGRID) [PMID 30804502]; H4C14 (BioGRID) [PMID 30804502]; H4C15 (BioGRID) [PMID 30804502]; H4C16 (BioGRID) [PMID 30804502]; H4C2 (BioGRID) [PMID 30804502]; H4C3 (BioGRID) [PMID 30804502]; H4C4 (BioGRID) [PMID 30804502]; H4C5 (BioGRID) [PMID 30804502]; H4C6 (BioGRID) [PMID 30804502]; H4C8 (BioGRID) [PMID 30804502]; H4C9 (BioGRID) [PMID 30804502]; HDAC4 (BioGRID/HPRD) [PMID 17491593, 27684187]; HDAC6 (BioGRID) [PMID 35831314]; HDAC9 (HPRD) [PMID 12590135]; HGS (IntAct/BioGRID) [PMID 25416956]; HIF1A (IntAct/BioGRID) [PMID 15465032, 20661221, 24434214]; HIPK2 (BIND/IntAct/BioGRID/HPRD) [PMID 14609633, 15896780, 21145359]; HIPK3 (BioGRID/HPRD) [PMID 10961991]; HNRNPC (IntAct/BioGRID) [PMID 25416956, 32296183]; HNRNPK (IntAct/BioGRID) [PMID 23092970]; HSF1 (IntAct/DIP/BioGRID/HPRD) [PMID 12665592, 19684601, 22748127].
SUMO1 interacts with HTT (BIND/IntAct/HPRD) [PMID 15064418, 32814053]; IFI16 (BioGRID) [PMID 25693804]; IFIH1 (IntAct) [PMID 33727702]; IKBKE (IntAct) [PMID 21212807]; IKBKG (IntAct) [PMID 21212807, 21811235]; IKZF3 (BioGRID) [PMID 21516116]; ING2 (IntAct) [PMID 20676127]; INO80B (IntAct/HPRD) [PMID 17000644]; IRAK1 (HPRD) [PMID 16690127]; IRF1 (IntAct/DIP) [PMID 17942705]; ISG15 (BioGRID) [PMID 34599178]; JUN (BioGRID/HPRD) [PMID 11867732, 15469925]; KAT5 (BioGRID) [PMID 17704809]; KCNA5 (IntAct/DIP) [PMID 17261810]; KCNK1 (IntAct/DIP) [PMID 20498050]; KIF14 (BioGRID) [PMID 31586073]; KLF5 (BioGRID) [PMID 18500350]; KPNA4 (BioGRID) [PMID 35271311]; KPNB1 (IntAct/BioGRID) [PMID 26496610, 35271311]; LSS (BioGRID) [PMID 33961781]; MAD1L1 (BioGRID) [PMID 30948704]; MAP3K5 (BioGRID) [PMID 16142216]; MAPK1IP1L (IntAct/BioGRID) [PMID 25416956]; MAPRE1 (BioGRID) [PMID 35271311]; MBD1 (IntAct) [PMID 17066076].
SUMO1 interacts with MCRS1 (HPRD) [PMID 16098147]; MDM2 (BioGRID/HPRD) [PMID 11384992, 12297306]; MECP2 (BioGRID) [PMID 33961781]; MEF2A (IntAct/DIP/HPRD) [PMID 16484498, 17036045, 19684601]; MIB1 (BioGRID) [PMID 31462741]; MIF (BioGRID) [PMID 35271311]; MITF (IntAct/DIP/BioGRID/HPRD) [PMID 10694430, 15507434, 16029420, 22012259]; MKI67 (IntAct/BioGRID) [PMID 26949251]; MRE11 (BioGRID) [PMID 32786267]; MSX1 (HPRD) [PMID 16678795]; MTHFD1 (BioGRID) [PMID 28265077]; MTOR (BioGRID) [PMID 20537536]; MUL1 (IntAct/BioGRID) [PMID 19407830]; MX1 (BioGRID) [PMID 11716541, 25447205]; MYB (IntAct/BioGRID) [PMID 20802522]; MYC (BioGRID) [PMID 36424410]; NAA40 (BioGRID) [PMID 33916271]; NBR1 (BioGRID) [PMID 33545068]; NCOA1 (HPRD) [PMID 12529333]; NCOA2 (HPRD) [PMID 12060666]; NCOA3 (HPRD) [PMID 16760465]; NCOR2 (BioGRID) [PMID 20555024]; NEBL (HPRD) [PMID 16443219]; NEDD9 (IntAct) [PMID 20360068]; NF1 (IntAct) [PMID 17036045].
SUMO1 interacts with NFE2L2 (BioGRID) [PMID 23543742]; NFKB2 (IntAct) [PMID 18617892]; NFKBIA (HPRD) [PMID 9734360]; NIN (HPRD) [PMID 16154161]; NPM1 (IntAct/DIP) [PMID 17535915]; NR1H4 (BioGRID) [PMID 23546875]; NR3C1 (BioGRID/HPRD) [PMID 12193561, 17081986]; NR3C2 (BioGRID) [PMID 17314004]; NUMA1 (BioGRID) [PMID 35271311]; NUP107 (IntAct/BioGRID) [PMID 26496610]; NUP153 (IntAct/BioGRID) [PMID 26496610]; NUPR1 (BioGRID) [PMID 32780723]; NUTF2 (BioGRID) [PMID 35271311]; OBSL1 (BioGRID) [PMID 24711643]; OGT (IntAct/HPRD) [PMID 17000644]; PABPC1 (BioGRID) [PMID 26344197]; PAK2 (BioGRID) [PMID 33961781]; PARK7 (BioGRID/HPRD) [PMID 12526767, 15983381]; PARP1 (IntAct/BioGRID) [PMID 19779455, 35013556]; PARP12 (IntAct/HPRD) [PMID 17000644]; PAX6 (IntAct/DIP/BioGRID) [PMID 21084637]; PCBP2 (BioGRID) [PMID 34133714]; PCNA (BioGRID) [PMID 22153967]; PDZD11 (BioGRID) [PMID 33961781]; PFDN2 (BioGRID) [PMID 26344197].
SUMO1 interacts with PHC1 (BioGRID) [PMID 25416956]; PHLPP1 (BioGRID) [PMID 33397691]; PIAS1 (BIND/IntAct/BioGRID/HPRD) [PMID 11583632, 14609633, 16524884, 18806873, 19217413, 22578841 and 2 more]; PIAS2 (BIND/IntAct/BioGRID/HPRD) [PMID 14609633, 16204249, 16524884, 19217413, 21988832, 25416956 and 1 more]; PIAS3 (IntAct/BioGRID) [PMID 15569683, 16524884, 19217413, 35044719]; PIAS4 (BioGRID) [PMID 16524884]; PKM (BioGRID) [PMID 12565818]; PLAGL1 (BioGRID) [PMID 22227369]; PLEKHA4 (BioGRID) [PMID 31091453]; PLK1 (IntAct/BioGRID) [PMID 32707033]; PML (BIND/IntAct/DIP/BioGRID/HPRD) [PMID 8806687, 9885291, 11948183, 17036045, 17081985, 17344210 and 9 more]; PPIL3 (BioGRID) [PMID 22939629]; PPM1J (HPRD) [PMID 12633878]; PPP1R10 (IntAct/HPRD) [PMID 17000644]; PRDM1 (IntAct) [PMID 22555612]; PRDX5 (BioGRID) [PMID 22939629]; PRKACB (BioGRID) [PMID 22863883]; PRKN (BioGRID) [PMID 16955485, 35987950]; PROP1 (IntAct/BioGRID) [PMID 32296183]; PROX1 (IntAct) [PMID 18948102]; PRPF38A (BioGRID) [PMID 33961781]; PRPF38B (BioGRID) [PMID 33961781]; PRRC2A (BioGRID) [PMID 33961781]; PSIP1 (IntAct/BioGRID) [PMID 22748127]; PSMC5 (HPRD) [PMID 18572193].
SUMO1 interacts with PSMD2 (BioGRID) [PMID 26344197]; PSME3 (BioGRID) [PMID 36706181]; PTGS2 (BioGRID) [PMID 21187340]; PTPN1 (IntAct) [PMID 17159996]; RAB11FIP5 (BioGRID) [PMID 31536960]; RAD51 (IntAct/DIP/BioGRID/HPRD) [PMID 8812453, 10666456, 19956565, 24046452]; RAD52 (BioGRID/HPRD) [PMID 8812453, 10666456]; RAD54B (IntAct/BioGRID) [PMID 21516116, 25416956]; RAD54L2 (IntAct/BioGRID) [PMID 25416956, 32296183]; RAN (BioGRID) [PMID 35271311]; RANBP1 (BioGRID) [PMID 35271311]; RANBP2 (BIND/IntAct/BioGRID/HPRD) [PMID 9019411, 15608651, 16524884, 18359863, 19785004, 22194619 and 2 more]; RANGAP1 (BIND/IntAct/DIP/BioGRID/HPRD) [PMID 9019411, 9920803, 12924945, 16428860, 16732283, 17000644 and 7 more]; RARA (IntAct) [PMID 24819975]; RBAK (IntAct/HPRD) [PMID 17000644]; RBM27 (BioGRID) [PMID 33961781]; RBMXL1 (BioGRID) [PMID 33961781]; RCC1 (BioGRID) [PMID 33961781]; RHOXF2 (IntAct/BioGRID) [PMID 25416956]; RNF111 (BioGRID) [PMID 23086935, 23530056, 31417085]; RNF167 (IntAct/BioGRID) [PMID 23414517]; RNF168 (BioGRID) [PMID 27558965]; RNF169 (IntAct) [PMID 21252943]; RNF4 (IntAct/BioGRID) [PMID 15707587, 23086935, 24151981, 24844634, 24907272, 29180619 and 2 more]; RP9 (BioGRID) [PMID 33961781].
SUMO1 interacts with RPS3 (BioGRID) [PMID 21968017]; RREB1 (IntAct/HPRD) [PMID 17000644]; RRP36 (BioGRID) [PMID 33961781]; RSBN1 (IntAct/HPRD) [PMID 17000644]; RWDD3 (IntAct/BioGRID/HPRD) [PMID 17956732]; SAE1 (IntAct/DIP/BioGRID) [PMID 12924945, 15660128, 18063693, 20164921, 26226295, 35271311 and 1 more]; SALL1 (BIND/BioGRID) [PMID 12200128, 34795231]; SART1 (IntAct) [PMID 17000644]; SATB1 (IntAct/BioGRID) [PMID 18408014]; SCAF4 (BioGRID) [PMID 33961781]; SEH1L (IntAct/BioGRID) [PMID 26496610]; SENP1 (IntAct/DIP/BioGRID) [PMID 15896780, 16553580, 16608850, 17000875, 17099698, 22878415 and 2 more]; SENP2 (BIND/IntAct/DIP/BioGRID/HPRD) [PMID 11997515, 12192048, 14673145, 15296745, 17099700]; SENP6 (BioGRID/HPRD) [PMID 10799485, 21148299]; SETX (IntAct/BioGRID) [PMID 16524884, 24244371]; SIMC1 (BioGRID) [PMID 23086935]; SIN3A (IntAct) [PMID 17036045]; SLC2A1 (HPRD) [PMID 10655495]; SLX4 (BioGRID) [PMID 25533188, 37071664]; SMAD4 (BIND/BioGRID) [PMID 12740389, 15592428]; SMARCAD1 (IntAct/BioGRID) [PMID 35044719]; SMC5 (IntAct) [PMID 36373674]; SNCA (BioGRID) [PMID 33444530]; SNIP1 (BioGRID) [PMID 33961781]; SNRNP27 (BioGRID) [PMID 33961781].
SUMO1 interacts with SOX10 (IntAct/HPRD) [PMID 16494873]; SOX2 (IntAct/BioGRID) [PMID 25416956, 31515488]; SOX6 (HPRD) [PMID 16442531]; SP1 (HPRD) [PMID 18572193]; SP100 (IntAct/BioGRID/HPRD) [PMID 11313457, 16189514, 16524884, 21880768, 25416956, 32296183]; SP3 (HPRD) [PMID 12419227]; SPOP (BioGRID) [PMID 28805822]; SPTBN1 (IntAct/HPRD) [PMID 17000644]; SREBF1 (HPRD) [PMID 12615929]; SREBF2 (HPRD) [PMID 12615929]; SRSF1 (IntAct) [PMID 19116412]; SSRP1 (BioGRID) [PMID 35271311]; STOM (IntAct/HPRD) [PMID 17000644]; SULT1A1 (BioGRID) [PMID 22939629]; SUMO1P1 (IntAct/BioGRID) [PMID 25416956]; SUMO2 (HPRD) [PMID 17000644]; TANK (IntAct) [PMID 21212807]; TBK1 (IntAct) [PMID 21212807]; TCF4 (IntAct) [PMID 23395904]; TDG (IntAct/BioGRID/HPRD) [PMID 10961991, 11889051, 15959518, 16524884, 16763556, 17060459 and 1 more]; TDP2 (BIND/BioGRID/HPRD) [PMID 14609633, 16524884]; TFCP2 (IntAct/BioGRID) [PMID 25416956, 36706181]; TFE3 (IntAct) [PMID 15507434]; TFEB (IntAct) [PMID 15507434]; TIMM17A (HPRD) [PMID 17000644].
SUMO1 interacts with TIPARP (BioGRID) [PMID 35439318]; TJP1 (BioGRID) [PMID 33961781]; TJP2 (BioGRID) [PMID 33961781]; TLR6 (HPRD) [PMID 17000644]; TMIE (BioGRID) [PMID 32296183]; TNFRSF1A (BIND/BioGRID/HPRD) [PMID 8906799, 10187798]; TOE1 (IntAct/BioGRID/HPRD) [PMID 16169070]; TOP1 (HPRD) [PMID 10759568, 11709553]; TOP2A (HPRD) [PMID 10862613]; TOP2B (BioGRID/HPRD) [PMID 10862613]; TOPORS (BioGRID/HPRD) [PMID 11842245, 14516784, 16524884]; TP53 (BIND/IntAct/DIP/BioGRID/HPRD) [PMID 10788439, 10961991, 15931224, 16732283, 19684601, 20534433 and 2 more]; TP53BP1 (IntAct/DIP/BioGRID) [PMID 20016603, 29656893]; TP63 (BioGRID) [PMID 15539951]; TP73 (IntAct/BioGRID/HPRD) [PMID 10961991]; TPT1 (BioGRID) [PMID 28846114]; TRAF2 (IntAct/BioGRID) [PMID 32296183]; TRAF4 (IntAct/BioGRID) [PMID 25416956]; TRAF5 (IntAct/BioGRID) [PMID 32296183]; TRIM24 (HPRD) [PMID 11313457]; TRIM28 (IntAct/DIP) [PMID 21642969]; TRIM5 (BioGRID) [PMID 21490953, 25880753, 26748714]; TRPS1 (BioGRID) [PMID 17391059]; TSC22D3 (BioGRID) [PMID 20671745]; UBA2 (BIND/IntAct/DIP/BioGRID) [PMID 9920803, 10217437, 12924945, 14673145, 15546615, 15660128 and 7 more].
SUMO1 interacts with UBC (BioGRID) [PMID 24637324]; UBE2I (BIND/IntAct/DIP/BioGRID/HPRD) [PMID 8921390, 9353268, 9920803, 10759568, 10961991, 12924945 and 28 more]; UBE2K (BIND); UBE3A (BioGRID) [PMID 29511261]; UBTF (BioGRID) [PMID 33961781]; UIMC1 (BioGRID) [PMID 23211528]; USP25 (BioGRID) [PMID 18538659, 28538147]; USPL1 (IntAct/BioGRID) [PMID 22878415]; UTP11 (BioGRID) [PMID 33961781]; VCP (BioGRID) [PMID 23383273]; VHL (BioGRID) [PMID 20300531]; WDR33 (IntAct/HPRD) [PMID 17000644]; WDR46 (BioGRID) [PMID 33961781]; WRN (BioGRID) [PMID 16524884]; XPO1 (BioGRID) [PMID 23825024, 35271311]; YAP1 (BioGRID) [PMID 19111660]; ZBED1 (BioGRID) [PMID 27068747]; ZBTB16 (BioGRID) [PMID 14527952, 17498654]; ZBTB2 (IntAct/BioGRID) [PMID 32296183]; ZBTB26 (IntAct/BioGRID) [PMID 25416956, 32296183]; ZBTB6 (IntAct/BioGRID) [PMID 25416956]; ZCCHC12 (IntAct/BioGRID) [PMID 16524884, 19416967, 25416956, 25910212]; ZCCHC7 (IntAct/BioGRID) [PMID 16524884, 32296183]; ZFP42 (IntAct/BioGRID) [PMID 32296183]; ZGPAT (BioGRID) [PMID 33961781].
SUMO1 interacts with ZHX1 (BioGRID) [PMID 16524884]; ZMYM2 (BioGRID) [PMID 16524884]; ZMYM3 (BioGRID) [PMID 25133527]; ZMYM5 (IntAct/BioGRID) [PMID 16524884, 25416956]; ZMYND11 (IntAct/HPRD) [PMID 17000644]; ZNF106 (IntAct) [PMID 17000644]; ZNF174 (IntAct/HPRD) [PMID 17000644]; ZNF317 (IntAct/HPRD) [PMID 17000644]; ZNF362 (IntAct) [PMID 17000644]; ZNF451 (BioGRID) [PMID 18656483]; ZNF462 (IntAct) [PMID 17000644]; ZNF592 (IntAct/HPRD) [PMID 17000644]; ZNF687 (IntAct/HPRD) [PMID 17000644]; ZNF768 (IntAct/HPRD) [PMID 17000644]; ZNRD2 (BioGRID) [PMID 22939629]; ZRANB1 (BioGRID) [PMID 35944360]; ZSCAN12 (IntAct/HPRD) [PMID 17000644].
SUMO1 is in a complex with CTNNB1 (CORUM) [PMID 15782138]; EP300 (CORUM) [PMID 15782138]; HDAC6 (CORUM) [PMID 15782138]; PIAS1 (CORUM) [PMID 24174529]; SAE1 (CORUM) [PMID 9920803]; SYT7 (CORUM) [PMID 21266332]; TCF4 (CORUM) [PMID 15782138]; UBA2 (CORUM) [PMID 9920803]; UBE2I (CORUM) [PMID 24174529]; ZMYM2 (CORUM) [PMID 17027752].